microRNA set: Rasa3
Species: Mus musculus
Database: miEAA, NPInter mature

microRNAs (10):
- mmu-miR-743b-3p
- mmu-miR-221-3p
- mmu-miR-743a-3p
- mmu-miR-1928
- mmu-miR-185-5p
- mmu-miR-665-3p
- mmu-miR-24-1-5p
- mmu-miR-703
- mmu-miR-29b-1-5p
- mmu-miR-433-3p
